Organism: Mus musculus
Source: Gene Ontology annotations
Aspect: biological process
Evidence codes: IMP mutant phenotype

Genes annotated directly (2):
- Bbs4 (Bardet-Biedl syndrome 4): acts upstream of or within, IMP (occurs in kidney epithelial cell) PMID:17519557; IMP (occurs in metanephros) PMID:17519557
- Mir129-2 (microRNA 129-2): acts upstream of or within, IMP PMID:22684256

Further genes annotated to more specific terms (14):
Atmin, Mak, Tmem67, Pqbp1, Cep135, Septin9, Rp1, Cpap, Dynll1, Wrap73, Htt, Dnm2, Ttbk2, Hap1

GO term: regulation of non-motile cilium assembly
Any process that modulates the frequency, rate or extent of non-motile cilium assembly.
Identifier: GO:1902855
Parent terms: is a regulation of cilium assembly
Regulates: regulates non-motile cilium assembly
Child terms with annotated genes: negative regulation of non-motile cilium assembly (2); positive regulation of non-motile cilium assembly (12)
